stomach lamina propria
Mus musculus, Alliance of Genome Resources curated wild-type expression

Identifier: EMAPA:36593
Parent terms: is a alimentary system lamina propria; part of stomach mucosa
Child terms with annotated genes: stomach glandular region lamina propria (1)
Aspect: anatomical structure

Genes expressed here (1):
- Acta2 (actin alpha 2, smooth muscle, aorta): (TS25, immunohistochemistry) PMID:26057579

Further genes annotated to more specific terms (1):
Edn1
